Organism: Xenopus tropicalis
Source: Gene Ontology annotations
Aspect: molecular function
Evidence codes: IEA electronic annotation

Genes annotated directly (1):
- naprt: enables, IEA

GO term: nicotinate phosphoribosyltransferase activity
Catalysis of the reaction: nicotinate + 5-phospho-alpha-D-ribose 1-diphosphate + ATP + H2O = nicotinate beta-D-ribonucleotide + ADP + phosphate + diphosphate.
Identifier: GO:0004516
Parent terms: is a ligase activity, forming carbon-nitrogen bonds
